GO term: positive regulation of leukocyte adhesion to arterial endothelial cell
Species: Gallus gallus
Database: Gene Ontology annotations
Description: Any process that activates or increases the frequency, rate or extent of leukocyte adhesion to arterial endothelial cell.
Identifier: GO:1904999
Synonyms: up regulation of leukocyte adhesion to arterial endothelial cell; up-regulation of leukocyte adhesion to arterial endothelial cell; upregulation of leukocyte adhesion to arterial endothelial cell
Parent terms: is a positive regulation of leukocyte adhesion to vascular endothelial cell; is a regulation of leukocyte adhesion to arterial endothelial cell
Regulates: positively regulates leukocyte adhesion to arterial endothelial cell
Aspect: biological process
Evidence codes: IEA electronic annotation

Genes annotated directly (1):
- EPHA4 (EPH receptor A4): involved in, IEA
